membrane protein complex (GO:0098796)
Homo sapiens, miEAA, GO Annotations indirect mature

microRNAs (49):
hsa-miR-497-3p, hsa-miR-3689b-3p, hsa-miR-31-5p, hsa-miR-1910-5p, hsa-miR-548as-3p, hsa-miR-30b-3p, hsa-miR-501-5p, hsa-miR-124-3p, hsa-miR-6776-3p, hsa-miR-26b-5p, hsa-miR-3913-5p, hsa-miR-30c-2-3p, hsa-miR-455-3p, hsa-miR-7977, hsa-miR-15a-3p, hsa-miR-3922-3p, hsa-miR-6788-5p, hsa-miR-149-3p, hsa-miR-3689a-3p, hsa-miR-4728-5p, hsa-miR-4743-5p, hsa-miR-30d-3p, hsa-miR-6513-5p, hsa-miR-6883-5p, hsa-miR-4284,
hsa-miR-3190-5p, hsa-miR-6799-5p, hsa-miR-3122, hsa-miR-24-3p, hsa-miR-7106-5p, hsa-miR-500a-5p, hsa-miR-1908-5p, hsa-miR-200c-3p, hsa-miR-30e-3p, hsa-miR-30a-3p, hsa-miR-6785-5p, hsa-miR-450a-1-3p, hsa-miR-30c-1-3p, hsa-miR-3176, hsa-miR-6787-5p, hsa-miR-6779-5p, hsa-miR-1273h-5p, hsa-miR-6780a-5p, hsa-miR-663a, hsa-miR-1324, hsa-miR-383-3p, hsa-miR-3689c, hsa-miR-887-5p, hsa-miR-564
